Organism: Homo sapiens
Source: GenCC gene-disease validity submissions

Genes (1):
- NOP10 (NOP10 ribonucleoprotein): limited (autosomal dominant, ClinGen) PMID:11074001 PMID:17507419; limited (unknown, Labcorp Genetics (formerly Invitae)) PMID:1902465 PMID:35078193; moderate (autosomal dominant, PanelApp Australia) PMID:17507419 PMID:32139460

Disease: pulmonary fibrosis and/or bone marrow failure syndrome, telomere-related, 9
Identifier: MONDO:0957294
